# interleukin-1 binding

Organism: Homo sapiens
Source: Harmonizome dataset GO Molecular Function Annotations 2015
Set type: molecular function

Interacting selectively and non-covalently with interleukin-1. (Gene Ontology, GO_0019966)

Genes (7):
A2M HAX1 IL1RAPL1 IL1RN IL36RN PXDN TRIM16

Link: http://amigo.geneontology.org/amigo/term/GO:0019966
